# cad (caudal)

Organism: Drosophila melanogaster
Source: GTRD 18.06
Method: at least one ChIP-seq meta-cluster of the factor in the promoter, -1000 to +100 bp from the transcription start site

Bound genes (765):
Atpalpha Srrm1 heca jim CG8861 Pax Exn Aldh7A1 Ac76E CG17544 shn Polr2E lncRNA:CR44697 H15 CG12420 unc-5 app CG7460 lncRNA:marge Calx SNF4Agamma CG15365 B-H2 mir-5 CG32795
CG15237 tRNA:Ile-AAT-1-1 Rcd2 so CG16815 CG32369 Adhr Cyp1 Adar CG13252 Abl Antp CG31729 Cftr sdt Dic1 bcd Pdp1 hydra stwl Npc2f drl FBgn0001981 SNCF CG43325
Rac2 Mnt CG7943 Notum AMPdeam CG4318 CG33170 FBgn0259234 CG3277 CG13917 Mur29B Oda kuk CG4866 CG9498 CG18493 Argk1 asRNA:CR45623 Tango5 CD98hc FBgn0259700 yellow-e3 gdl CG15561 CG43326
mir-967 apt lncRNA:CR45293 CG14441 wake CG5541 term Usp39 lncRNA:CR44931 CG9168 mas IA-2 tim NK7.1 CG1575 lncRNA:CR45280 CG13711 CG34263 Lmpt Nin sgg CG33080 lncRNA:CR44730 CG7694 CREG
CG31915 Mdr49 Ugt304A1 CG44838 fray larp wech IntS6 CG34376 CG7054 Plp CG15480 CG5107 mir-3 Pits CG9663 FBgn0261381 CG43131 shot Muc68D CR42532 unc-4 CG17167 CG13511 CG14434
CG8036 alpha-Est8 LamC Ugt303A1 CG11961 B-H1 CG7408 zfh2 Os-C CG12016 E(spl)mbeta-HLH lncRNA:CR44719 tRNA:Leu-TAA-4-1 Cyp309a1 CG13921 CG10116 Oatp33Ea Vav tna SmD3 ec CG43725 CG6428 step CG34214
tRNA:Trp-CCA-2-5 CG1835 mnd hid lncRNA:CR45635 CG42507 Esyt2 CG7772 hrm CNT2 Eip75B Pldn IP3K1 Mkp3 mir-6-1 lncRNA:CR46113 lncRNA:CR44530 t-cup Acbp3 tRNA:Lys-CTT-1-4 B4 tRNA:Ala-AGC-2-11 tmod CycA CG12219
CG42249 Pgk CG1640 lncRNA:CR45439 drk smash Lasp CG13907 dally CG1324 CG14131 CG8925 Zip71B Der-2 FRG1 Polr1D CG12895 CG3918 lncRNA:CR44504 lncRNA:CR46215 simj FBgn0028993 Msp300 lncRNA:CR44805 CG7255
CG34005 Ent2 CG8929 lncRNA:CR46267 CG45060 phtm IntS2 stmA KCNQ Abd-B PXo Nek2 CG3734 FBgn0261353 hppy CG13510 CG6362 CG43693 CG5674 CG8066 ham CG5273 Trpm Gug mrj
cnc Fmo-2 kni CG31198 Pten snRNA:7SKa jigr1 koi lncRNA:CR45725 Mur18B fz2 tRNA:Val-CAC-1-1 pre-mod(mdg4)-N FBgn0036999 Dolk lncRNA:CR44526 mtgo FBgn0039177 egr CG11658 asRNA:CR45341 Apc lncRNA:CR46075 lncRNA:CR45582 cpo
asRNA:CR45604 CG2930 CG15093 lncRNA:CR43651 Gli Elp2 asRNA:CR43957 bnk CG18170 ftz CG5455 Prps lncRNA:Hsromega dpp CAH3 lilli snoRNA:U3:54Ab CG43069 Pfrx CG32444 CG4565 lncRNA:CR44732 CG1902 CG18748 CG4174
C3G SsRbeta CG13653 CG6763 asRNA:CR45134 myo RpL23A CG18135 CG2200 CG11444 CG14480 Tsp42Er btl ASPP bowl FBgn0037636 Lim1 lncRNA:CR44726 velo Cdc37 CG42681 lncRNA:CR45400 Agpat2 uif l(1)G0196
stc PIG-C CG43867 wb mir-4 Nrt Cys lncRNA:CR43945 p CG17292 retn Paics CG6424 CG43324 insv mir-309 mus312 lncRNA:CR46220 CG31233 CG7691 lncRNA:CR43704 Lrrk lncRNA:CR45321 CG34288 CG4679
CG42748 Atat asRNA:CR45481 Svil Gclc CG2865 Vsx1 fru chm CG9674 Eo Galphao trio pyr Tektin-C CLIP-190 CG32137 lncRNA:CR46003 veil lncRNA:CR44933 gt Hnf4 CG5386 CG42238 Tim17b1
Prosap slp2 Polr2F Sema1b Glut4EF CG2004 CG17839 CG34462 CG3919 Ac78C Pop2 CG3216 CG12986 Remo CG14495 mfrn Cyt-c-p snRNP-U1-70K lncRNA:CR44853 CG43954 CG30015 CG3386 lncRNA:CR44310 LManI tRNA:Leu-AAG-1-3
PAN3 lncRNA:CR44741 lncRNA:CR44661 asRNA:CR44429 CG6928 trol CG13293 rost Faa CG13380 Cyp317a1 SoxN Tet Hel89B Samuel Adk3 Hira CG16813 lncRNA:CR44868 lncRNA:CR44522 beat-Ia Blimp-1 CG7841 CG42565 FBgn0037645
Pepck1 lncRNA:CR43493 dve lncRNA:CR43617 CG13427 sim Eip63E GABPI CG3987 pre-mod(mdg4)-O CG17549 Adh CG43894 Atet CG2921 NELF-B Smr pHCl-2 CG15211 CG30339 Tep4 Ndf CG7271 phu Argl
D2hgdh SpdS CG32407 CG15025 pio CG13465 spri red HEATR2 lncRNA:CR44773 Atx-1 CG1764 CG31102 CG43072 lncRNA:CR45258 CG8675 milt CG4702 CG32473 CG31230 Hr78 CG31798 Hers Bcat CG45087
CG16779 CG7149 IFT46 CG12104 dib neur mid mir-4955 bark CG15279 tld CG5697 wit Tsp86D Sin3A lncRNA:CR44918 slgA CG12355 mir-314 Z600 snoRNA:CG31191-a Pdss2 lncRNA:iab8 CG11018 CG10431
Tb nullo Pgm1 pre-mod(mdg4)-AA ph-p cic CG6983 lncRNA:CR45962 CG7220 skd lncRNA:CR45153 asRNA:CR43933 CG1806 L2HGDH CG6785 sea Ptp99A Kr-h1 Nedd4 Cnot4 drm goe CG10621 Pdk1 CG32112
RpS2 Alp12 lncRNA:CR43130 blot tRNA:Gly-TCC-1-1 sty lncRNA:CR45939 GlyRS toy CR43142 hebe tRNA:Ala-TGC-1-1 lncRNA:CR44145 lncRNA:CR45915 tRNA:Val-AAC-2-2 Dab jar GATAe Imp lola CAH7 hbn hth THADA CG31365
Tsp42Eq UQCR-Q GlcT Eglp4 pbl CG12769 ci beta4GalNAcTA aPKC CG7120 CG9902 CG2162 asRNA:CR44192 ics Galphaf AcCoAS lncRNA:CR45998 APC10 Sema5c pod1 lncRNA:CR44718 CG4681 gdl-ORF39 Best2 Pak
CG32264 sima pre-lola-G Ufd1 FBgn0050456 fok mthl14 CG4286 CG7322 PGRP-LF asRNA:CR45612 mars CG4230 NTPase Ubc2 CG14135 siz Trl CG9673 Dek Eip93F Pmvk NetA numb CG6454
Sar1 Nadk1a CatB CG31612 HisT sprt CG42353 Sry-alpha Strica lncRNA:CR31044 wntD rictor CG9331 spg 14-3-3zeta Moe Prip CG33453 lectin-28C mir-4978 sax bbx Cln3 Orco lncRNA:CR44917
mtd E2f1 Baldspot kek4 CG17233 svr Damm CG14926 glec geko nkd whd fand GstE12 tRNA:Pro-CGG-2-3 CG14341 PolE1 Calr lncRNA:CR44016 Lapsyn Ance Cyp6v1 MYPT-75D scyl daw
COX7AL2 E(bx) CG17597 stau CG3301 pnt kay SdhAL Sap-r miple1 CG32486 bab2 Clc CheA84a Dip-B CG34224 tll CG14478 mad2 asRNA:CR44375 CG31272 dap Fen1 Scr lncRNA:CR43431
CG11382 CG31380 CG4332 prage CG42307 Pu lncRNA:bxd lncRNA:CR43752 CG1927 Sirup CG33791 Task6 ftz-f1 Pi3K92E asRNA:CR46058 Psc twi mir-286 Ufm1 lncRNA:CR44082 pnr CG30022 Elba1 CG4382 kmr
Drice CG5767 CG17124 Sxl CG32982 CG12155 CG11899 gce salm snoRNA:Psi28S-2566 lncRNA:CR45900 CG1785 Octalpha2R slam cu Trmt6 Ama Git SelR Cipc Oatp58Db CG10062 CG3649 sff Ndae1
CG14968 dysf asRNA:CR44892 subdued CG2201 snoRNA:hts-a tRNA:Glu-CTC-2-3 Fatp3 mfas CG5888 CG42340 lncRNA:CR45440 Nop17l CG2812 lncRNA:CR45887 path RpL32 zen2 CG9568 Alh klar CG4653 Dr CG5065 Vha100-2
pyd Trf2 CG33169 Rtel1 tRNA:Leu-AAG-1-2 dac MAGE CG6293 CG30043 asRNA:CR44592 CG7227 LManII Ald1 Glut1 Prosalpha6 bbg CG14506 lncRNA:CR45906 ScpX snoRNA:Psi18S-176 nub CycE yin tara CG14085
mirr Nnf1a Jheh3 mib1 ey Vha16-3 IP3K2 lncRNA:CR30055 Cat lncRNA:CR45899 tej jing CG14195 Naa15-16 tRNA:Val-CAC-2-4
